astral microtubule organization
Drosophila melanogaster, Gene Ontology annotations

A process that is carried out at the cellular level which results in the assembly, arrangement of constituent parts, or disassembly of astral microtubules, any of the spindle microtubules that radiate in all directions from the spindle poles.

Identifier: GO:0030953
Synonyms: astral microtubule organisation
Parent terms: is a spindle organization; is a cytoplasmic microtubule organization
Child terms with annotated genes: astral microtubule nucleation (2)
Aspect: biological process
Evidence codes: IBA biological aspect of ancestor; IMP mutant phenotype

Genes annotated directly (4):
- spd-2 (spindle defective 2): involved in, IMP PMID:18291647
- tacc (transforming acidic coiled-coil protein): involved in, IBA
- Grip84 (Gamma-tubulin ring protein 84): involved in, IMP PMID:16236791
- Mms19 (Mms19): involved in, IMP PMID:33211700

Further genes annotated to more specific terms (2):
polo, asp
